microRNA set: integrin alphav-beta8 complex (GO:0034686)
Species: Homo sapiens
Database: miEAA, GO Annotations indirect mature

microRNAs (70):
hsa-miR-1279, hsa-miR-142-3p, hsa-miR-145-5p, hsa-miR-148a-3p, hsa-miR-148b-3p, hsa-miR-152-3p, hsa-miR-154-3p, hsa-miR-17-5p, hsa-miR-186-5p, hsa-miR-192-5p, hsa-miR-196a-5p, hsa-miR-19b-1-5p, hsa-miR-20a-5p, hsa-miR-21-5p, hsa-miR-215-5p, hsa-miR-218-5p, hsa-miR-25-3p, hsa-miR-302f, hsa-miR-3133, hsa-miR-32-5p, hsa-miR-335-5p, hsa-miR-3613-3p, hsa-miR-363-3p, hsa-miR-367-3p, hsa-miR-376a-3p,
hsa-miR-376b-3p, hsa-miR-4257, hsa-miR-4263, hsa-miR-4325, hsa-miR-4501, hsa-miR-4668-5p, hsa-miR-487a-3p, hsa-miR-5094, hsa-miR-548a-5p, hsa-miR-548ab, hsa-miR-548ad-5p, hsa-miR-548ae-5p, hsa-miR-548ak, hsa-miR-548am-5p, hsa-miR-548ap-5p, hsa-miR-548aq-5p, hsa-miR-548ar-5p, hsa-miR-548as-5p, hsa-miR-548au-5p, hsa-miR-548ay-5p, hsa-miR-548b-5p, hsa-miR-548bb-5p, hsa-miR-548c-3p, hsa-miR-548c-5p, hsa-miR-548d-5p,
hsa-miR-548h-5p, hsa-miR-548i, hsa-miR-548j-5p, hsa-miR-548l, hsa-miR-548n, hsa-miR-548o-5p, hsa-miR-548w, hsa-miR-548y, hsa-miR-559, hsa-miR-576-5p, hsa-miR-590-5p, hsa-miR-6507-5p, hsa-miR-6515-3p, hsa-miR-652-5p, hsa-miR-656-3p, hsa-miR-6847-5p, hsa-miR-7703, hsa-miR-92a-3p, hsa-miR-92b-3p, hsa-miR-93-5p
